DIPHEMANIL METHYLSULFATE
Homo sapiens, Harmonizome dataset DGIdb Drug Targets 2026

The alkene resulting from the formal Wittig olefination of benzophenone and 1,1-dimethyl-4-bromopiperidinium methylsulfate. A quaternary ammonium anticholinergic, it binds muscarinic acetycholine receptors and thereby decreases secretory excretion of stomach acids, saliva and sweat, It is used topically in the treatment of hyperhidorsis (excessive sweating). (Chemical Entities of Biological Interest Ontology, CHEBI_59782)

Link: https://dgidb.org/results?searchType=drug&searchTerms=DIPHEMANIL METHYLSULFATE
Set type: drug
Association: protein-drug associations by data aggregation and curation
Measurement: association by data aggregation

Genes (2):
- CHRM3 (cholinergic receptor muscarinic 3)
- CHRM1 (cholinergic receptor muscarinic 1)
